# PAX9 (paired box 9)

Organism: Homo sapiens
Source: ChEA3 tissue library, endocrine glands
Content: genes co-expressed with the factor in samples of this tissue

Co-expressed genes (300):
PTHLH TCN1 CHGA ITGB6 CCK HTR1F TRPV6 POPDC2 NPPB ENC1 COL6A6 SLC31A2 EMILIN2 KIF26B LGI2 GADD45A BMP5 IL4R RNF213 FBXO2 FABP5 CAPN2 DAXX PTGS1 CH17-140K24.5
RP11-1223D19.5 SERINC2 BP-2171C21.4 FLRT3 SAMD14 ABCC4 DSG2 TMTC1 PGM1 ETS2 EFNB3 HMGCLL1 FILIP1L RP11-314N2.2 GBP3 CTD-2105E13.6 PDGFB TRIM43CP SNAP25 CYP1A1 MMP9 GAD1 DIRAS1 PCDHGB4 CDSN
PRB4 PRKCG PLA2G3 CEMIP RAP1GAP2 CXCL12 KCNJ16 EZR DHRS2 SPSB1 ATP10D EIF4E1B CTC-559E9.9 CRIPTOP7 KCNA3 THSD7A PTPRT LAPTM4B TNIP1 DNMBP SCRT2 ACTL6B RALB SLC4A2 SLC6A17
CA10 CADM4 PARP1 PTGES CACNG7 PRKAA2 ATP13A2 CISD1 LYNX1 UNC13A SOWAHB EFEMP1 GPR42 NR2F2 IGLON5 PDLIM1 AKAIN1 YPEL5 FOXL2 SLC4A3 RAB11FIP5 TSSK5P YPEL2 SV2A MCC
NCKIPSD RP11-361F15.5 RAB6C ATP1A3 NMNAT2 DCLK3 AL034550.1 ATP1B1 EDN2 AQP3 HSPB8 SCG3 HCG4P3 KREMEN2 AC112229.1 PTMS KIF13B MBOAT7 LIPM OTUD1 SYK ATP2C1 CDK5R2 RLN1 RAB19
LHFPL4 ROR1 ACTN4 SCMH1 MYH9 CYP26B1 RAB17 YAP1P1 APBA1 SCAMP5 ITGA2 ATP1A1 PACS1 KCNJ13 ITGAV FMN2 NKX2-2 GPR162 ZNF664 SLC9A2 SIGLEC5 PAPPA SLC39A6 APLP1 RAB6D
IPMK CRIM1 MAFB PDE11A RPS15AP36 ALOX12B RASAL1 ST8SIA5 ESRRG AC010731.4 KRT18P34 HOMER3 ARHGEF37 RP11-1223D19.6 MAGEB17 RP11-554D14.2 ANO6 PRSS22 SCRT1 MEGF8 PCDHA13 CLSTN3 TEAD2 DSEL SYNPO
RELL2 RASGRP1 SERPINE1 TMEM273 TEX29 ANKRD52 NMD3P1 NUAK1 TNFSF10 DSCAM DSC2 EFNB1 TNFAIP2 TTC22 IDS IL23A RP11-736N17.9 SPINT1 UBE2D1 MICALL1 PARD3B TRIM47 BSPRY MSX2 C11orf91
RHOV RTKN HMGXB3 RP11-456N14.6 SLC35G1 VMO1 OR5H5P TTR CCDC92B DNAH10 IGLV11-55 SEPTIN5 HSFX1 SLC28A3 NCF2 PTPRN NDRG1 GRIK5 PAX1 PIEZO1 EEF1A2 KIF5A AP3B2 TEAD3 PRR36
SEL1L3 GUCY1B2 TRIM8 RP11-83M16.4 SLC25A36P1 HOXB2 KCNH3 LRFN2 TSHB HTR7 PCDHGB2 TMEM74B NPY1R ASPHD2 MAF CLTB PRLR STARD4 S100A11 SLC35F6 PNPLA6 LRRC4 PVALB VASH2 MAGEE1
OXTR OLFM2 KIF1C HAPLN2 NTM ADGRG6 DDR1 SYT4 CA11 B4GALNT4 MYO5A SLC24A3 GNB1 CD40 TMEM61 MFN2 ATP2B2 MAPRE3 ESYT1 OLFM1 CLIC6 MACIR NXPE2 SOCS2 RP11-752G15.4
PAWR SHISAL1 NPY6RP GATA3 ITM2C KLHDC7B LRP10 SEPTIN9 SYCP2L ATP2A2 CYCSP6 NHSL3 BTG1 CALM1 CCDC184 RRAD RP1-149A16.16 CYB5A LYPD6B MAFK ZNF503 GRP PTPN23 AC079325.6 FURIN
